Gene list: Metformin
Species: Homo sapiens
Database: Enrichr library MAGMA Drugs and Diseases
Set type: genes mapped to variants associated with a trait
Resource: https://github.com/nybell/drugsets/tree/main/DATA/GENESETS

Genes (37):
- ACACB (acetyl-CoA carboxylase beta)
- AMHR2 (anti-Mullerian hormone receptor type 2)
- ATM (ATM serine/threonine kinase)
- CAPN10 (calpain 10)
- CPA6 (carboxypeptidase A6)
- ERBB2 (erb-b2 receptor tyrosine kinase 2)
- FMO5 (flavin containing dimethylaniline monoxygenase 5)
- HNF1B (HNF1 homeobox B)
- HRAS (HRas proto-oncogene, GTPase)
- IDH1 (isocitrate dehydrogenase (NADP(+)) 1)
- KCNJ11 (potassium inwardly rectifying channel subfamily J member 11)
- KRAS (KRas proto-oncogene, GTPase)
- MTOR (mechanistic target of rapamycin kinase)
- NBEA (neurobeachin)
- NR1I2 (nuclear receptor subfamily 1 group I member 2)
- NRAS (NRAS proto-oncogene, GTPase)
- PIK3CA (phosphatidylinositol-4,5-bisphosphate 3-kinase catalytic subunit alpha)
- PPARA (peroxisome proliferator activated receptor alpha)
- PRKAA1 (protein kinase AMP-activated catalytic subunit alpha 1)
- PRKAA2 (protein kinase AMP-activated catalytic subunit alpha 2)
- PRKAB1 (protein kinase AMP-activated non-catalytic subunit beta 1)
- PRKAB2 (protein kinase AMP-activated non-catalytic subunit beta 2)
- PRKAG1 (protein kinase AMP-activated non-catalytic subunit gamma 1)
- PRKAG2 (protein kinase AMP-activated non-catalytic subunit gamma 2)
- PRKAG3 (protein kinase AMP-activated non-catalytic subunit gamma 3)
- PRPF31 (pre-mRNA processing factor 31)
- PTEN (phosphatase and tensin homolog)
- SLC19A3 (solute carrier family 19 member 3)
- SLC22A1 (solute carrier family 22 member 1)
- SLC22A2 (solute carrier family 22 member 2)
- SLC22A3 (solute carrier family 22 member 3)
- SLC29A4 (solute carrier family 29 member 4)
- SLC2A2 (solute carrier family 2 member 2)
- SLC47A1 (solute carrier family 47 member 1)
- SLC47A2 (solute carrier family 47 member 2)
- SP1 (Sp1 transcription factor)
- STK11 (serine/threonine kinase 11)
